# ZNF143

Organism: Homo sapiens
Source: miEAA, TransmiR Transcription factors precursor

microRNAs (827):
hsa-let-7a-2, hsa-let-7e, hsa-let-7f-2, hsa-let-7g, hsa-let-7i, hsa-mir-100, hsa-mir-101-2, hsa-mir-10392, hsa-mir-10393, hsa-mir-10394, hsa-mir-10395, hsa-mir-10396a, hsa-mir-10397, hsa-mir-10398, hsa-mir-10399, hsa-mir-103a-1, hsa-mir-10400, hsa-mir-10523, hsa-mir-10525, hsa-mir-10526, hsa-mir-106a, hsa-mir-106b, hsa-mir-10a, hsa-mir-11399, hsa-mir-11401,
hsa-mir-1179, hsa-mir-1180, hsa-mir-1181, hsa-mir-1183, hsa-mir-1199, hsa-mir-1200, hsa-mir-1204, hsa-mir-1205, hsa-mir-1206, hsa-mir-1207, hsa-mir-12114, hsa-mir-12115, hsa-mir-12119, hsa-mir-12121, hsa-mir-12122, hsa-mir-12126, hsa-mir-12127, hsa-mir-12132, hsa-mir-12135, hsa-mir-12136, hsa-mir-1224, hsa-mir-1225, hsa-mir-1226, hsa-mir-1227, hsa-mir-1228,
hsa-mir-1229, hsa-mir-1233-2, hsa-mir-1234, hsa-mir-1236, hsa-mir-1237, hsa-mir-1238, hsa-mir-1243, hsa-mir-1244-1, hsa-mir-1248, hsa-mir-1249, hsa-mir-1253, hsa-mir-125a, hsa-mir-125b-1, hsa-mir-125b-2, hsa-mir-1266, hsa-mir-1271, hsa-mir-1273c, hsa-mir-1276, hsa-mir-1278, hsa-mir-128-1, hsa-mir-128-2, hsa-mir-1285-1, hsa-mir-1286, hsa-mir-1288, hsa-mir-129-2,
hsa-mir-1290, hsa-mir-1291, hsa-mir-1292, hsa-mir-1293, hsa-mir-1296, hsa-mir-1301, hsa-mir-1302-10, hsa-mir-1302-11, hsa-mir-1302-2, hsa-mir-1302-3, hsa-mir-1302-5, hsa-mir-1302-9, hsa-mir-1306, hsa-mir-1307, hsa-mir-130a, hsa-mir-132, hsa-mir-1322, hsa-mir-1343, hsa-mir-137, hsa-mir-138-1, hsa-mir-139, hsa-mir-140, hsa-mir-141, hsa-mir-142, hsa-mir-144,
hsa-mir-145, hsa-mir-1469, hsa-mir-146a, hsa-mir-146b, hsa-mir-1470, hsa-mir-147b, hsa-mir-148b, hsa-mir-151a, hsa-mir-152, hsa-mir-153-1, hsa-mir-1538, hsa-mir-15a, hsa-mir-15b, hsa-mir-16-1, hsa-mir-16-2, hsa-mir-17, hsa-mir-181c, hsa-mir-181d, hsa-mir-1825, hsa-mir-1843, hsa-mir-186, hsa-mir-187, hsa-mir-188, hsa-mir-18a, hsa-mir-18b,
hsa-mir-1908, hsa-mir-1909, hsa-mir-191, hsa-mir-1910, hsa-mir-1914, hsa-mir-1915, hsa-mir-192, hsa-mir-193a, hsa-mir-193b, hsa-mir-194-2, hsa-mir-195, hsa-mir-196a-1, hsa-mir-196a-2, hsa-mir-196b, hsa-mir-1976, hsa-mir-19a, hsa-mir-19b-1, hsa-mir-19b-2, hsa-mir-200c, hsa-mir-203a, hsa-mir-203b, hsa-mir-205, hsa-mir-2052, hsa-mir-20a, hsa-mir-20b,
hsa-mir-21, hsa-mir-2110, hsa-mir-2116, hsa-mir-212, hsa-mir-218-2, hsa-mir-219a-1, hsa-mir-22, hsa-mir-2277, hsa-mir-2278, hsa-mir-23b, hsa-mir-24-1, hsa-mir-2467, hsa-mir-25, hsa-mir-2682, hsa-mir-26a-1, hsa-mir-26b, hsa-mir-27b, hsa-mir-2861, hsa-mir-29b-2, hsa-mir-29c, hsa-mir-301a, hsa-mir-3064, hsa-mir-30c-1, hsa-mir-30e, hsa-mir-3115,
hsa-mir-3116-1, hsa-mir-3116-2, hsa-mir-3120, hsa-mir-3121, hsa-mir-3122, hsa-mir-3124, hsa-mir-3125, hsa-mir-3127, hsa-mir-3128, hsa-mir-3130-2, hsa-mir-3131, hsa-mir-3133, hsa-mir-3134, hsa-mir-3137, hsa-mir-3138, hsa-mir-3139, hsa-mir-3140, hsa-mir-3142, hsa-mir-3146, hsa-mir-3147, hsa-mir-3150a, hsa-mir-3151, hsa-mir-3153, hsa-mir-3155a, hsa-mir-3155b,
hsa-mir-3157, hsa-mir-3158-1, hsa-mir-3158-2, hsa-mir-3159, hsa-mir-3160-1, hsa-mir-3162, hsa-mir-3163, hsa-mir-3164, hsa-mir-3165, hsa-mir-3167, hsa-mir-3173, hsa-mir-3175, hsa-mir-3176, hsa-mir-3177, hsa-mir-3179-1, hsa-mir-3179-2, hsa-mir-3179-3, hsa-mir-3179-4, hsa-mir-3180-1, hsa-mir-3180-2, hsa-mir-3180-3, hsa-mir-3180-4, hsa-mir-3180-5, hsa-mir-3181, hsa-mir-3183,
hsa-mir-3185, hsa-mir-3188, hsa-mir-3189, hsa-mir-3190, hsa-mir-3191, hsa-mir-3192, hsa-mir-3195, hsa-mir-3197, hsa-mir-32, hsa-mir-3202-1, hsa-mir-320a, hsa-mir-320b-2, hsa-mir-320e, hsa-mir-330, hsa-mir-335, hsa-mir-339, hsa-mir-33a, hsa-mir-33b, hsa-mir-340, hsa-mir-342, hsa-mir-34a, hsa-mir-3529, hsa-mir-3609, hsa-mir-361, hsa-mir-3610,
hsa-mir-3611, hsa-mir-3613, hsa-mir-3614, hsa-mir-3615, hsa-mir-3618, hsa-mir-362, hsa-mir-3620, hsa-mir-3621, hsa-mir-3622a, hsa-mir-363, hsa-mir-3648-2, hsa-mir-3649, hsa-mir-3651, hsa-mir-3652, hsa-mir-3654, hsa-mir-3655, hsa-mir-3657, hsa-mir-365a, hsa-mir-3662, hsa-mir-3663, hsa-mir-3667, hsa-mir-3675, hsa-mir-3677, hsa-mir-3678, hsa-mir-3679,
hsa-mir-3680-1, hsa-mir-3680-2, hsa-mir-3684, hsa-mir-3686, hsa-mir-3692, hsa-mir-3714, hsa-mir-375, hsa-mir-378d-2, hsa-mir-378e, hsa-mir-378i, hsa-mir-378j, hsa-mir-383, hsa-mir-3910-2, hsa-mir-3917, hsa-mir-3922, hsa-mir-3925, hsa-mir-3926-1, hsa-mir-3928, hsa-mir-3929, hsa-mir-3936, hsa-mir-3938, hsa-mir-3939, hsa-mir-3940, hsa-mir-3941, hsa-mir-3943,
hsa-mir-3960, hsa-mir-3972, hsa-mir-422a, hsa-mir-424, hsa-mir-425, hsa-mir-4254, hsa-mir-4255, hsa-mir-4256, hsa-mir-4257, hsa-mir-4260, hsa-mir-4267, hsa-mir-4273, hsa-mir-4279, hsa-mir-4281, hsa-mir-4285, hsa-mir-4287, hsa-mir-4292, hsa-mir-4295, hsa-mir-4296, hsa-mir-4301, hsa-mir-4312, hsa-mir-4315-1, hsa-mir-4315-2, hsa-mir-4320, hsa-mir-4322,
hsa-mir-4323, hsa-mir-4326, hsa-mir-4424, hsa-mir-4429, hsa-mir-4433b, hsa-mir-4434, hsa-mir-4435-1, hsa-mir-4435-2, hsa-mir-4438, hsa-mir-4440, hsa-mir-4441, hsa-mir-4442, hsa-mir-4443, hsa-mir-4444-1, hsa-mir-4446, hsa-mir-4447, hsa-mir-4448, hsa-mir-4449, hsa-mir-4450, hsa-mir-4453, hsa-mir-4467, hsa-mir-4471, hsa-mir-4473, hsa-mir-4474, hsa-mir-4477b,
hsa-mir-4478, hsa-mir-4481, hsa-mir-4485, hsa-mir-4492, hsa-mir-4498, hsa-mir-4499, hsa-mir-449a, hsa-mir-449b, hsa-mir-449c, hsa-mir-4500, hsa-mir-4503, hsa-mir-4505, hsa-mir-4506, hsa-mir-4508, hsa-mir-4511, hsa-mir-4512, hsa-mir-4513, hsa-mir-4514, hsa-mir-4515, hsa-mir-4517, hsa-mir-4519, hsa-mir-451a, hsa-mir-451b, hsa-mir-4520-2, hsa-mir-4521,
hsa-mir-4523, hsa-mir-4525, hsa-mir-4527, hsa-mir-4530, hsa-mir-4531, hsa-mir-454, hsa-mir-455, hsa-mir-4632, hsa-mir-4637, hsa-mir-4638, hsa-mir-4639, hsa-mir-4640, hsa-mir-4641, hsa-mir-4642, hsa-mir-4644, hsa-mir-4647, hsa-mir-4648, hsa-mir-4651, hsa-mir-4653, hsa-mir-4655, hsa-mir-4657, hsa-mir-4660, hsa-mir-4663, hsa-mir-4664, hsa-mir-4665,
hsa-mir-4666b, hsa-mir-4667, hsa-mir-4669, hsa-mir-4671, hsa-mir-4672, hsa-mir-4673, hsa-mir-4674, hsa-mir-4677, hsa-mir-4680, hsa-mir-4681, hsa-mir-4685, hsa-mir-4687, hsa-mir-4688, hsa-mir-4690, hsa-mir-4692, hsa-mir-4695, hsa-mir-4699, hsa-mir-4701, hsa-mir-4706, hsa-mir-4707, hsa-mir-4709, hsa-mir-4710, hsa-mir-4712, hsa-mir-4714, hsa-mir-4720,
hsa-mir-4721, hsa-mir-4722, hsa-mir-4723, hsa-mir-4726, hsa-mir-4727, hsa-mir-4728, hsa-mir-4729, hsa-mir-4730, hsa-mir-4732, hsa-mir-4734, hsa-mir-4738, hsa-mir-4739, hsa-mir-4740, hsa-mir-4741, hsa-mir-4743, hsa-mir-4744, hsa-mir-4745, hsa-mir-4748, hsa-mir-4749, hsa-mir-4750, hsa-mir-4751, hsa-mir-4753, hsa-mir-4754, hsa-mir-4755, hsa-mir-4756,
hsa-mir-4761, hsa-mir-4762, hsa-mir-4764, hsa-mir-4765, hsa-mir-4767, hsa-mir-4768, hsa-mir-4771-1, hsa-mir-4771-2, hsa-mir-4775, hsa-mir-4777, hsa-mir-4779, hsa-mir-4781, hsa-mir-4782, hsa-mir-4784, hsa-mir-4786, hsa-mir-4793, hsa-mir-4796, hsa-mir-4799, hsa-mir-4800, hsa-mir-4802, hsa-mir-4804, hsa-mir-483, hsa-mir-484, hsa-mir-486-1, hsa-mir-497,
hsa-mir-499a, hsa-mir-5001, hsa-mir-5006, hsa-mir-5009, hsa-mir-500a, hsa-mir-500b, hsa-mir-501, hsa-mir-502, hsa-mir-503, hsa-mir-5047, hsa-mir-505, hsa-mir-5087, hsa-mir-5088, hsa-mir-5090, hsa-mir-5091, hsa-mir-5094, hsa-mir-5187, hsa-mir-5188, hsa-mir-521-1, hsa-mir-522, hsa-mir-532, hsa-mir-544b, hsa-mir-548a-3, hsa-mir-548aa-2, hsa-mir-548ac,
hsa-mir-548ah, hsa-mir-548al, hsa-mir-548am, hsa-mir-548aq, hsa-mir-548ar, hsa-mir-548aw, hsa-mir-548ay, hsa-mir-548b, hsa-mir-548bb, hsa-mir-548d-1, hsa-mir-548d-2, hsa-mir-548e, hsa-mir-548j, hsa-mir-548k, hsa-mir-548n, hsa-mir-548o-2, hsa-mir-548s, hsa-mir-548u, hsa-mir-548v, hsa-mir-548x-2, hsa-mir-550a-1, hsa-mir-550a-2, hsa-mir-550a-3, hsa-mir-551a, hsa-mir-551b,
hsa-mir-553, hsa-mir-555, hsa-mir-5571, hsa-mir-5572, hsa-mir-558, hsa-mir-5581, hsa-mir-5584, hsa-mir-5587, hsa-mir-564, hsa-mir-567, hsa-mir-568, hsa-mir-5680, hsa-mir-5682, hsa-mir-5684, hsa-mir-5687, hsa-mir-5689, hsa-mir-5690, hsa-mir-5692c-2, hsa-mir-5697, hsa-mir-570, hsa-mir-5703, hsa-mir-5704, hsa-mir-5706, hsa-mir-5708, hsa-mir-576,
hsa-mir-5787, hsa-mir-579, hsa-mir-580, hsa-mir-581, hsa-mir-583, hsa-mir-585, hsa-mir-586, hsa-mir-590, hsa-mir-591, hsa-mir-592, hsa-mir-593, hsa-mir-601, hsa-mir-604, hsa-mir-6068, hsa-mir-607, hsa-mir-6070, hsa-mir-6077, hsa-mir-608, hsa-mir-6080, hsa-mir-6081, hsa-mir-6084, hsa-mir-6090, hsa-mir-611, hsa-mir-612, hsa-mir-6124,
hsa-mir-6125, hsa-mir-613, hsa-mir-6133, hsa-mir-614, hsa-mir-615, hsa-mir-616, hsa-mir-617, hsa-mir-621, hsa-mir-624, hsa-mir-625, hsa-mir-628, hsa-mir-630, hsa-mir-632, hsa-mir-635, hsa-mir-636, hsa-mir-637, hsa-mir-638, hsa-mir-639, hsa-mir-640, hsa-mir-641, hsa-mir-642a, hsa-mir-643, hsa-mir-644a, hsa-mir-647, hsa-mir-648,
hsa-mir-6499, hsa-mir-6501, hsa-mir-6504, hsa-mir-6505, hsa-mir-6506, hsa-mir-6508, hsa-mir-6511a-1, hsa-mir-6511b-1, hsa-mir-6512, hsa-mir-6513, hsa-mir-6514, hsa-mir-6515, hsa-mir-6516, hsa-mir-658, hsa-mir-659, hsa-mir-660, hsa-mir-661, hsa-mir-663a, hsa-mir-664b, hsa-mir-671, hsa-mir-6719, hsa-mir-6726, hsa-mir-6728, hsa-mir-6730, hsa-mir-6731,
hsa-mir-6734, hsa-mir-6736, hsa-mir-6737, hsa-mir-6738, hsa-mir-6739, hsa-mir-6740, hsa-mir-6741, hsa-mir-6743, hsa-mir-6748, hsa-mir-6749, hsa-mir-675, hsa-mir-6750, hsa-mir-6751, hsa-mir-6752, hsa-mir-6753, hsa-mir-6754, hsa-mir-6755, hsa-mir-6756, hsa-mir-6757, hsa-mir-6758, hsa-mir-6759, hsa-mir-6760, hsa-mir-6764, hsa-mir-6766, hsa-mir-6769a,
hsa-mir-6769b, hsa-mir-6770-1, hsa-mir-6770-3, hsa-mir-6772, hsa-mir-6773, hsa-mir-6775, hsa-mir-6776, hsa-mir-6777, hsa-mir-6780a, hsa-mir-6780b, hsa-mir-6781, hsa-mir-6782, hsa-mir-6784, hsa-mir-6785, hsa-mir-6786, hsa-mir-6787, hsa-mir-6789, hsa-mir-6790, hsa-mir-6791, hsa-mir-6793, hsa-mir-6794, hsa-mir-6796, hsa-mir-6797, hsa-mir-6798, hsa-mir-6800,
hsa-mir-6801, hsa-mir-6802, hsa-mir-6803, hsa-mir-6804, hsa-mir-6806, hsa-mir-6808, hsa-mir-6809, hsa-mir-6810, hsa-mir-6812, hsa-mir-6813, hsa-mir-6814, hsa-mir-6815, hsa-mir-6816, hsa-mir-6817, hsa-mir-6818, hsa-mir-6819, hsa-mir-6820, hsa-mir-6821, hsa-mir-6823, hsa-mir-6824, hsa-mir-6825, hsa-mir-6826, hsa-mir-6828, hsa-mir-6829, hsa-mir-6831,
hsa-mir-6832, hsa-mir-6834, hsa-mir-6836, hsa-mir-6837, hsa-mir-6838, hsa-mir-6840, hsa-mir-6842, hsa-mir-6844, hsa-mir-6845, hsa-mir-6846, hsa-mir-6847, hsa-mir-6848, hsa-mir-6849, hsa-mir-6850, hsa-mir-6851, hsa-mir-6852, hsa-mir-6853, hsa-mir-6854, hsa-mir-6855, hsa-mir-6856, hsa-mir-6857, hsa-mir-6859-1, hsa-mir-6859-3, hsa-mir-6861, hsa-mir-6862-1,
hsa-mir-6862-2, hsa-mir-6864, hsa-mir-6865, hsa-mir-6866, hsa-mir-6867, hsa-mir-6868, hsa-mir-6869, hsa-mir-6870, hsa-mir-6871, hsa-mir-6872, hsa-mir-6873, hsa-mir-6874, hsa-mir-6877, hsa-mir-6878, hsa-mir-6879, hsa-mir-6881, hsa-mir-6882, hsa-mir-6884, hsa-mir-6885, hsa-mir-6887, hsa-mir-6888, hsa-mir-6889, hsa-mir-6890, hsa-mir-6892, hsa-mir-6893,
hsa-mir-6894, hsa-mir-6895, hsa-mir-7-3, hsa-mir-7106, hsa-mir-7108, hsa-mir-7109, hsa-mir-711, hsa-mir-7110, hsa-mir-7111, hsa-mir-7112, hsa-mir-7114, hsa-mir-7150, hsa-mir-7151, hsa-mir-7155, hsa-mir-7156, hsa-mir-7157, hsa-mir-7159, hsa-mir-7161, hsa-mir-759, hsa-mir-761, hsa-mir-762, hsa-mir-765, hsa-mir-769, hsa-mir-770, hsa-mir-7703,
hsa-mir-7705, hsa-mir-7706, hsa-mir-7843, hsa-mir-7851, hsa-mir-7854, hsa-mir-7855, hsa-mir-7856, hsa-mir-7974, hsa-mir-7976, hsa-mir-7977, hsa-mir-8059, hsa-mir-8063, hsa-mir-8067, hsa-mir-8070, hsa-mir-8072, hsa-mir-8075, hsa-mir-8077, hsa-mir-8082, hsa-mir-8085, hsa-mir-8485, hsa-mir-873, hsa-mir-874, hsa-mir-876, hsa-mir-885, hsa-mir-9-2,
hsa-mir-9-3, hsa-mir-922, hsa-mir-92a-1, hsa-mir-92a-2, hsa-mir-92b, hsa-mir-93, hsa-mir-933, hsa-mir-935, hsa-mir-937, hsa-mir-938, hsa-mir-939, hsa-mir-940, hsa-mir-941-1, hsa-mir-941-2, hsa-mir-941-3, hsa-mir-941-4, hsa-mir-941-5, hsa-mir-942, hsa-mir-943, hsa-mir-95, hsa-mir-9500, hsa-mir-98, hsa-mir-9851, hsa-mir-9898, hsa-mir-9900,
hsa-mir-9986, hsa-mir-99b
